Mowat-Wilson syndrome
Homo sapiens, Rat Genome Database disease ontology annotations

A syndrome characterized by distinctive facial features, intellectual disability, delayed development, Hirschsprung disease and has material basis in de novo heterozygous mutation in the ZEB2 gene on chromosome 2q22.

Identifier: DOID:0060485
Synonyms: Hirschsprung disease mental retardation syndrome; microcephaly, mental retardation, and distinct facial featrues, with or without Hirschprung disease; microcephaly, mental retardation, and distinct facial features, with or without Hirschsprung disease; MOWS; ZEB2-RELATED CONDITION
Parent terms: is a autosomal dominant disease; is a Hirschsprung's disease; is a intellectual disability; is a microcephaly; is a syndrome; is a Facies
Evidence codes: EXP inferred from experiment; IAGP association of genotype and phenotype; ISS sequence or structural similarity

Genes annotated directly (1):
- ZEB2 (zinc finger E-box binding homeobox 2): EXP from CTD PMID:15006694; IAGP from ClinVar; IAGP from OMIM; 19 more
